MYRF (myelin regulatory factor)
Homo sapiens, ChEA3 tissue library, cervix

Content: genes co-expressed with the factor in samples of this tissue

Co-expressed genes (300):
ANKLE1, FAM86B3P, PLEKHG6, NUP210L, RP11-109P14.8, RP3-522J7.5, CAND2, KCNJ18, RP11-203M5.6, ZNF79, DYNAP, SH2D2A, BTBD18, KCNJ12, PTGDR2, WDR38, H2BC21, SEBOX, GARIN5B, SNX32, AC012314.19, ABHD14A-ACY1, CHRNG, H4C15, AC010522.1,
H2BC12, ZSCAN25, H2BC14, RP11-539E17.3, CLDN19, SLC9A5, BCAN, CTC-308K20.4, DNAJB12, RP11-744K17.8, MED9, LINC03040, PHYKPL, H2BC18, PSMD8P1, CHTOP, ZNF354B, RP11-201O14.2, RP11-745A24.1, C9orf50, CTC-571O20.1, SSR4P1, CSTPP1, ALG1L13P, DDX11L1,
C20orf144, CIMAP1A, RP1-128O3.5, TGIF1, TRIM11, DOC2GP, RP11-295B17.6, RP11-408I18.9, AC008759.1, AL365181.1, RP11-5P18.1, TP53TG5, AC107081.1, ACP4, AC073072.1, RP11-63K6.1, TEX22, MTRNR2L11, MYL6BP1, SYS1, MCF2L, RPTOR, PHKG1, TMEM190, FOXL1,
H2AC18, RP13-122B23.9, ING1, KLB, FTLP8, ZNF646, CYCSP2, CH17-38B12.4, TUBB8P1, AC109631.1, TUBB1, TTC34, ZNF8-ERVK3-1, CPN2, GSTO2, ZC3H12A, IRF1, ZKSCAN5, SYNPO, PABPC1P1, ATP4A, GRAPL, TEX101, ACY1, KRT8P29,
RP11-792A8.3, CLK3, AC073063.10, ZNF530, PLD4, SLC27A1, LSMEM2, PRKCE, RP11-1017G21.3, RBM14, H2BC20P, GP1BA, TPRXL, AP000662.9, RBM4, AC019206.1, SCARA5, AKR1B15, TRMT44, H1-12P, DNAH17, RPL7AP6, PCID2, RRP8, AACSP1,
FAM86B1, AC083855.5, TNS2, ABLIM2, CTC-479C5.11, PRR3, SLA2, RNF225, H4C14, EGR1, TTC21A, RPL31P52, TMEM120B, LHFPL5, ZNF687, TTC7A, RP11-793H13.10, H2AC8, RP13-488H8.1, PABPC1L2A, RP11-333E13.2, AC010970.2, MLLT11, ARFGAP2, PARP8,
ACOT11, ST7L, RPL29P14, H4C16, RP11-216N14.5, H2BC15, FOXC2, RP1-261D10.1, H3C15, H3C14, MCMDC2, CIMIP2A, ZMYND19P1, RP11-308D16.2, CSRNP1, STKLD1, ZC3H11D, H2BC5, ZNF814, CYREN, CPSF4, RPL7L1P3, RPL7AP65, GLYCTK, STK16,
SACK1E, TSSK4, SPATA32, VEGFA, B3GALT4, BEST4, H2BC8, PHF19, HSPA8P3, COL9A3, ZNF544, ARFRP1, PLEKHH1, H2BC13, ATP4B, C16orf90, RSPH9, COX6B2, MOCS3, RPS16P5, TRAF2, GGNBP1, RP11-365D23.2, ANK1, KRT87P,
RP11-1109M24.12, ANKRD20A19P, DNM1P38, TRPC7, SLC10A1, ADARB2, CTC-370J7.1, C21orf58, AC004980.7, HNRNPA3P9, CARD14, LEAP2, H3C1, APOL4, CTD-2623H2.7, GSTZ1, ARHGEF16, IL11, BRF2, ASB6, CYFIP2, ACTL10, RPS20P21, SLC22A4, OLFM1,
SPDYE2B, SLC25A44, SPRYD4, MED26, EGFLAM, ITPRIP, ENPP7, AC083822.2, BIRC7, HCRTR1, AC138744.2, H4C8, BEST1, PDE12, ATP6V0E1P1, POLR3D, MCCD1, COL25A1, PRKCZ, PSD, DENND2B, LENEP, C12orf76, AC018867.1, HPR,
ERVW-1, NUAK2, PHOX2A, AC242988.1, FMNL1, RP11-757C15.4, MCL1, GRAMD1B, AMT, TMCO2, H2BC7, RPL7L1P10, TPH2, KCNB1, GGCX, SFXN5, METRNL, ESRRG, CPLX4, DUSP4, H2AC12, ALX4, RP11-98D18.7, PMS2CL, TMOD4,
LTO1, NIFKP9, CTD-2301A4.1, MTND1P9, CPA1, RP11-779O18.2, RP11-381O7.3, RPL31P60, TTLL9, CH17-472G23.2, CAMTA2, AMOTL2, NAA11, ISG20L2, ERVFRD-1, H3C10, TRPM5, STAC3, ZNF549, RP11-831F12.4, SENP3-EIF4A1, RPL29P2, TMPRSS9, POLL, H2AC6
